# SF3A3 human tf ARCHS4 coexpression

Organism: Homo sapiens
Source: Enrichr library ARCHS4 TFs Coexp
Set type: genes whose expression correlates most with the named gene across public RNA-seq samples
Resource: http://amp.pharm.mssm.edu/archs4

Genes (299):
ABCE1, ACTL6A, ADH5, AHCY, AK2, APEX1, API5, ATIC, ATP5F1B, AURKA, AURKB, BANF1, BCCIP, BIRC5, BLM, BRIX1, BTF3, BUB1, BUB1B, BUB3, C11orf58, C1QBP, CACYBP, CCNA2, CCNB1,
CCT2, CCT3, CCT4, CCT5, CCT6A, CCT7, CCT8, CDC123, CDC20, CDC23, CDC25A, CDC45, CDC6, CDC7, CDCA2, CDCA5, CDCA7L, CDKN3, CEBPZ, CENPN, CENPO, CENPU, CHAF1A, CHEK1, CKS1B,
CLSPN, CNBP, COPS3, CSE1L, CTPS1, CYCS, DCAF13, DDX18, DDX21, DDX39A, DEPDC1, DEPDC1B, DHFR, DHX9, DKC1, DLGAP5, DNAJC2, DNAJC8, DNAJC9, DTL, EBNA1BP2, EEF1E1, EIF1AX, EIF2S1, EIF3I,
EIF3M, ENO1, EPRS1, ETF1, EXO1, EXOSC3, EXOSC7, EXOSC9, FANCI, FARSB, FEN1, FTSJ3, G3BP1, GART, GEMIN5, GGCT, GINS1, GINS2, GLO1, GLRX3, GMNN, GNL2, GPATCH4, GTPBP4, H2AZ1,
HEATR1, HELLS, HMMR, HNRNPA1, HNRNPA2B1, HNRNPC, HNRNPF, HNRNPR, HSP90AB1, HSPA8, HSPA9, HSPD1, IARS1, IGF2BP1, IGF2BP3, ILF2, IMPDH2, IPO4, IPO5, KIF23, KIF2C, KIF4A, KPNB1, L1TD1, LARS1,
LAS1L, LDHB, LSM3, LTV1, LYAR, MAD2L1, MAD2L2, MAGOH, MAK16, MCM10, MCM2, MCM3, MCM4, MCM6, MCM7, MELK, MIS18A, MRPL11, MRPL15, MRPL3, MRPL37, MRTO4, MSH2, MSH6, MTHFD1,
MTHFD2, NAA50, NARS1, NASP, NAT10, NCAPG, NCAPG2, NCAPH, NHP2, NIFK, NIP7, NME1, NOB1, NOC2L, NOC3L, NOLC1, NONO, NOP16, NOP58, NPM1, NR6A1, NUDC, NUDCD1, NUDT21, NUDT5,
NUP205, NUP37, OGFOD1, ORC1, PA2G4, PAICS, PAK1IP1, PARK7, PARP1, PARPBP, PCNA, PDCD11, PHB1, PINX1, POLA1, POLR3G, PPAT, PPIA, PPIH, PPIL1, PRDX1, PRIM1, PRMT1, PRMT5, PRPF40A,
PRPS1, PSMA2, PSMA3, PSMA4, PSMA5, PSMB1, PSMB2, PSMB5, PSMB6, PSMB7, PSMC1, PSMD12, PSMD14, PSMG1, PTGES3, PUM3, PWP1, RAD54L, RAE1, RANBP1, RARS1, RBBP7, RCC1, RCC2, RFC2,
RFC3, RFC4, RFC5, RFWD3, RIOK1, RPF2, RRM1, RRM2, RRP1B, RRP9, RSL1D1, RSL24D1, RUVBL1, SAAL1, SAE1, SERBP1, SET, SHMT2, SINHCAF, SKA3, SKP2, SLC16A1, SMARCC1, SNRNP40, SNRPA1,
SNRPB, SNRPC, SNRPD3, SNU13, SPAG5, SPDL1, SRP9, SRSF1, SRSF7, SSB, SSBP1, SSRP1, STIP1, STOML2, SUPT16H, SYNCRIP, TAF9, TARS1, TCOF1, TCP1, TERF1, TIMCC, TIMELESS, TIMM23, TMPO,
TNPO3, TOMM22, TOMM5, TPX2, TRIP13, TRMT10C, TSN, TSR1, TUFM, UNG, UQCRH, URB2, USP10, USP44, VRK1, WDHD1, WDR12, WDR3, WDR43, XPO5, XRCC5, XRCC6, YARS1, ZWINT
